Organism: Drosophila melanogaster
Source: FlyBase gene groups

Members (2):
- Pkc98E (Protein C kinase 98E)
- Pkcdelta (Protein kinase C delta)

Gene group: Novel protein kinase c subfamily (NPKC)
Identifier: FBgg0001992
Parent terms: subgroup of Protein kinase c family (PKC)
